Organism: Caenorhabditis elegans
Source: WormEnrichr library GO Biological Process AutoRIF Predicted zscore
Set type: genes predicted for the term from their co-expression with genes already linked to it

Genes (200):
frm-3, daf-2, rbf-1, tub-2, grk-2, B0198.3, nsy-1, sup-37, jmjd-3.1, gcy-8, dgk-3, mtm-3, rga-6, lad-2, unc-31, F46H5.4, bam-2, egl-2, par-1, miz-1, cst-2, trk-1, mgl-3, mpz-1, hecd-1,
lin-13, pqn-87, Y97E10AR.1, snx-27, myrf-2, sop-2, nhr-1, dyf-2, let-526, lin-14, B0344.1, slo-1, F54C8.6, gfrl-1, syg-1, toe-4, Y79H2A.3, zoo-1, zfp-1, ckr-2, unc-26, T28D6.4, hda-4, egl-4, pac-1,
K09F5.6, cdh-4, rbc-1, lin-59, nlg-1, cls-3, F39C12.1, dpy-23, K05F1.6, daf-4, daf-3, ptp-3, zag-1, attf-4, unc-53, dys-1, bug-1, exp-2, unc-79, F26F12.3, kpc-1, C24A8.6, nurf-1, unc-73, pqn-65,
ptp-1, unc-40, F10E7.9, cam-1, unc-51, cbp-1, che-3, gei-8, Y64G10A.7, cnt-2, unc-10, ogt-1, unc-33, daf-5, tpa-1, nca-2, unc-103, gap-2, mig-38, lrp-2, frm-5.1, F28E10.1, sax-3, egl-27, magi-1,
egl-10, pqn-41, F28C1.3, nhl-3, daf-19, gbb-1, frm-1, fmil-1, madd-2, jnk-1, aex-3, chd-7, ama-1, apa-2, mml-1, jac-1, unc-44, mca-3, rbc-2, plx-1, dep-1, smk-1, cdh-1, mapk-15, daf-1,
sma-9, lst-6, hgap-2, unc-32, mnk-1, ncam-1, unc-13, abts-1, sea-2, dip-2, nrps-1, vab-1, exc-7, twk-2, lrk-1, gpb-1, nhr-88, unc-2, wnk-1, unc-70, syd-1, qui-1, nhl-2, egl-19, rpm-1,
cfi-1, Y43F8C.3, unc-36, dpy-21, wdfy-3, plx-2, plc-1, xpo-1, ilcr-1, xbx-5, spc-1, sax-7, olrn-1, ssl-1, rgs-6, tmc-1, aat-3, T04C9.1, unc-16, zfh-2, tftc-1, shn-1, pkn-1, nrx-1, dgk-1,
ldb-1, Y39G10AR.11, Y60A3A.11, Y54G2A.26, rpi-2, syg-2, ten-1, tol-1, Y73F8A.5, fnip-2, hif-1, unc-80, M02E1.1, osm-1, let-765, Y57G11C.18, vps-50, prp-8, nlr-1, mdt-15, gogo-1, mrck-1, coh-1, R04E5.8, W03G11.4

Gene set: peptidyl-serine modification (GO:0018209)
